Gene list: manchette
Species: Homo sapiens
Database: Harmonizome dataset COMPARTMENTS Text-mining Protein Localization Evidence Scores
Description: A conical shaped array of microtubules that completely covers the nucleus of a spermatid, thought to be involved in sperm head elongation. (Gene Ontology, GO_0002177)
Set type: cellular component
Association: protein-cellular component associations from automated text-mining of biomedical literature
Measurement: association by text-mining

Genes (87):
SPEM1 TUBD1 MEIG1 STRBP SPAG4 ODF1 PFN3 SPAG16 RIMBP3 UBR7 DPY19L3 KNCN KRT9 DRC9 KIFC1 HOOK1 PSMC3 NME5 WBP2NL RANBP17 TCFL5 MAP7 NRDC CIMAP1A GOPC
KATNB1 HSPA2 GLRX3 SPEF2 SPATA16 CEP131 TUBA1A RAB27B MNS1 KIF27 RNF19A DPY19L2 SYNJ2 PACRG PPP1R42 CLGN CNTROB PRM1 ARL3 TRIP11 BASP1 UBQLN1 EML1 DIAPH2 KRT5
ODF2 IFT20 PARP2 PDE4D KIF17 NECTIN2 CNTLN RAB27A PALLD SYNJ1 ACTB NUP62 ACTG1 RAB2A PFN4 UBA52 SUMO1 MYO5A KIF3A SH3GL2 PPP1CC SNORA29 AFDN NME3 KIT
NME4 CALM3 CALM2 CALM1 PPP1CA PDE4A CLIP1 COA8 RAN UBE2K MCM8 UBE2S
